Organism: Caenorhabditis elegans
Source: Alliance of Genome Resources disease annotations
Evidence codes: IEA electronic annotation

Associated genes (1):
- figo-1 (SAC domain-containing protein): implicated via orthology, IEA based on FIG4 (Dme), FIG4 (Hsa), FIG4 (Sce), Fig4 (Mmu)

Disease: Charcot-Marie-Tooth disease type 4J
A Charcot-Marie-Tooth disease type 4 that has material basis in compound heterozygous mutations in the FIG4 gene on chromosome 6q21.
Identifier: DOID:0110184
Synonyms: autosomal recessive Charcot-Marie-Tooth disease type 4J; Charcot-Marie-Tooth disease, demyelinating, type 4J; CMT4J
Parent terms: is a Charcot-Marie-Tooth disease type 4; is a autosomal recessive disease
